# decreased copulatory plug deposition

Organism: Mus musculus
Source: Mouse Genome Informatics, Mammalian Phenotype annotations of single-gene genotypes

decrease in the number of copulatory plugs deposited in a study population of females by a male(s) at the termination of copulation

Genes whose perturbation gives this phenotype (5):
- Six6 (sine oculis-related homeobox 6): Six6<tm1Rsd>/Six6<tm1Rsd> PMID:21228153
- Dcaf8 (DDB1 and CUL4 associated factor 8): Dcaf8<em1Rbren>/Dcaf8<em1Rbren> PMID:33730447
- Oprm1 (opioid receptor, mu 1): Oprm1<tm1Lyu>/Oprm1<tm1Lyu> PMID:9126934
- Esr1 (estrogen receptor 1 (alpha)): Esr1<tm1Ksk>/Esr1<tm1Ksk> PMID:8895349
- Wfs1 (wolframin ER transmembrane glycoprotein): Wfs1<tm1Koks>/Wfs1<tm1Koks> PMID:19664290

Identifier: MP:0031436
Synonyms: decreased mating plug deposition; decreased vaginal plug deposition; reduced copulatory plug deposition; reduced mating plug deposition; reduced vaginal plug deposition
Parent terms: is a abnormal copulatory plug deposition
